Organism: Canis lupus familiaris
Source: Gene Ontology annotations
Aspect: biological process
Evidence codes: IEA electronic annotation

Genes annotated directly: involved in, IEA (14):
A0A8I3PSZ3, EARS2, FARSA, FARS2, DARS2, AARS1, TARS2, YARS2, LOC480510, QARS1, TARS1, AARS2, EPRS1, TARS3

Further genes annotated to more specific terms (34):
- YARS1 (tyrosyl-tRNA synthetase 1)
- LARS2 (leucyl-tRNA synthetase 2, mitochondrial)
- LARS1 (leucyl-tRNA synthetase 1)
- DALRD3 (DALR anticodon binding domain containing 3)
- MARS2 (methionyl-tRNA synthetase 2, mitochondrial)
- WARS1 (tryptophanyl-tRNA synthetase 1)
- GARS1 (glycyl-tRNA synthetase 1)
- LRRC47 (leucine rich repeat containing 47)
- KARS1 (lysyl-tRNA synthetase 1)
- SARS1 (seryl-tRNA synthetase 1)
- A0A8I3NA09
- MARS1 (methionyl-tRNA synthetase 1)
- GATC (glutamyl-tRNA amidotransferase subunit C)
- DARS1 (aspartyl-tRNA synthetase 1)
- A0A8I3RZY9
- CARS1 (cysteinyl-tRNA synthetase 1)
- WARS2
- PARS2 (prolyl-tRNA synthetase 2, mitochondrial)
- RARS2 (arginyl-tRNA synthetase 2, mitochondrial)
- VARS1 (valyl-tRNA synthetase 1)
- NARS2 (asparaginyl-tRNA synthetase 2, mitochondrial)
- IARS1 (isoleucyl-tRNA synthetase 1)
- VARS2 (valyl-tRNA synthetase 2, mitochondrial)
- CARS2 (cysteinyl-tRNA synthetase 2, mitochondrial)
- RARS1 (arginyl-tRNA synthetase 1)
- GATB (glutamyl-tRNA amidotransferase subunit B)
- HARS2 (histidyl-tRNA synthetase 2, mitochondrial)
- HARS1 (histidyl-tRNA synthetase 1)
- QRSL1 (glutaminyl-tRNA amidotransferase subunit QRSL1)
- A0A8I3Q698
- NARS1 (asparaginyl-tRNA synthetase 1)
- IARS2 (isoleucyl-tRNA synthetase 2, mitochondrial)
- LOC119881735 (phenylalanine--tRNA ligase beta subunit)
- SARS2 (seryl-tRNA synthetase 2, mitochondrial)

GO term: tRNA aminoacylation
The chemical reactions and pathways by which the various amino acids become bonded to their corresponding tRNAs. The most common route for synthesis of aminoacyl tRNA is by the formation of an ester bond between the 3'-hydroxyl group of the most 3' adenosine of the tRNA and the alpha carboxylic acid group of an amino acid, usually catalyzed by the cognate aminoacyl-tRNA ligase. A given aminoacyl-tRNA ligase aminoacylates all species of an isoaccepting group of tRNA molecules.
Identifier: GO:0043039
Synonyms: aminoacyl-tRNA biosynthesis; aminoacyl-tRNA biosynthetic process; tRNA charging
Parent terms: is a tRNA metabolic process; is a amino acid activation
Child terms with annotated genes: tRNA aminoacylation for protein translation (45); glutaminyl-tRNAGln biosynthesis via transamidation (3)
